Organism: Homo sapiens
Source: Enrichr library Rummagene transcription factors
Set type: gene sets mined from supplementary tables of open-access papers
Resource: https://rummagene.com/

Genes (146):
- RBBP6 (RB binding protein 6, ubiquitin ligase)
- SATB1 (SATB homeobox 1)
- RBKS (ribokinase)
- KIF21B (kinesin family member 21B)
- HK3 (hexokinase 3)
- PAG1 (phosphoprotein membrane anchor with glycosphingolipid microdomains 1)
- GORASP1 (golgi reassembly stacking protein 1)
- INPPL1 (inositol polyphosphate phosphatase like 1)
- CST3 (cystatin C)
- EPHA10 (EPH receptor A10)
- CAPN2 (calpain 2)
- FTH1 (ferritin heavy chain 1)
- SNX9 (sorting nexin 9)
- LETMD1 (LETM1 domain containing 1)
- SKIL (SKI like proto-oncogene)
- PHACTR1 (phosphatase and actin regulator 1)
- UBE2R2 (ubiquitin conjugating enzyme E2 R2)
- EIF4E3 (eukaryotic translation initiation factor 4E family member 3)
- BUB1 (BUB1 mitotic checkpoint serine/threonine kinase)
- TYROBP (transmembrane immune signaling adaptor TYROBP)
- BRD3 (bromodomain containing 3)
- HSP90AB1 (heat shock protein 90 alpha family class B member 1)
- RASSF1 (Ras association domain family member 1)
- BRI3 (brain protein I3)
- RASGRP1 (RAS guanyl releasing protein 1)
- ADCY3 (adenylate cyclase 3)
- RUFY2 (RUN and FYVE domain containing 2)
- SFXN5 (sideroflexin 5)
- RAB24 (RAB24, member RAS oncogene family)
- BAZ2A (bromodomain adjacent to zinc finger domain 2A)
- GDPD3 (glycerophosphodiester phosphodiesterase domain containing 3)
- LMO2 (LIM domain only 2)
- STAT5A (signal transducer and activator of transcription 5A)
- DUSP6 (dual specificity phosphatase 6)
- HNRNPDL (heterogeneous nuclear ribonucleoprotein D like)
- ZDHHC17 (zDHHC palmitoyltransferase 17)
- SAFB2 (scaffold attachment factor B2)
- RAD9A (RAD9 checkpoint clamp component A)
- EVC (EvC ciliary complex subunit 1)
- ANKRD13A (ankyrin repeat domain 13A)
- ZNF341 (zinc finger protein 341)
- THOC6 (THO complex subunit 6)
- TPCN1 (two pore segment channel 1)
- RPS20 (ribosomal protein S20)
- MTMR7 (myotubularin related protein 7)
- RSAD1 (radical S-adenosyl methionine domain containing 1)
- TAAR2 (trace amine associated receptor 2)
- TGFB1 (transforming growth factor beta 1)
- RBMS1 (RNA binding motif single stranded interacting protein 1)
- SUGT1 (SGT1 assembly cochaperone of MIS12 kinetochore complex)
- CTBP2 (C-terminal binding protein 2)
- SMAD7 (SMAD family member 7)
- CRTAP (cartilage associated protein)
- KHDRBS3 (KH RNA binding domain containing, signal transduction associated 3)
- SCNN1A (sodium channel epithelial 1 subunit alpha)
- SLC6A6 (solute carrier family 6 member 6)
- ITPR3 (inositol 1,4,5-trisphosphate receptor type 3)
- PRKACA (protein kinase cAMP-activated catalytic subunit alpha)
- DNASE1 (deoxyribonuclease 1)
- TMEM260 (transmembrane protein 260)
- SORBS1 (sorbin and SH3 domain containing 1)
- PRKACB (protein kinase cAMP-activated catalytic subunit beta)
- NFRKB (nuclear factor related to kappaB binding protein)
- BORCS6 (BLOC-1 related complex subunit 6)
- NCOA1 (nuclear receptor coactivator 1)
- PEX26 (peroxisomal biogenesis factor 26)
- SLC20A2 (solute carrier family 20 member 2)
- SLC39A4 (solute carrier family 39 member 4)
- R3HDM2 (R3H domain containing 2)
- TMEM145 (transmembrane protein 145)
- ADGRG1 (adhesion G protein-coupled receptor G1)
- CEBPB (CCAAT enhancer binding protein beta)
- HDAC11 (histone deacetylase 11)
- CCDC106 (coiled-coil domain containing 106)
- DAAM1 (dishevelled associated activator of morphogenesis 1)
- CAPN11 (calpain 11)
- SLC44A3 (solute carrier family 44 member 3)
- DFFA (DNA fragmentation factor subunit alpha)
- PYGL (glycogen phosphorylase L)
- IMPA2 (inositol monophosphatase 2)
- FBXO36 (F-box protein 36)
- PHF19 (PHD finger protein 19)
- OXA1L (OXA1L mitochondrial inner membrane insertase)
- KCNN3 (potassium calcium-activated channel subfamily N member 3)
- HSP90AB3P (heat shock protein 90 alpha family class B member 3, pseudogene)
- CAMK2G (calcium/calmodulin dependent protein kinase II gamma)
- PRKCQ (protein kinase C theta)
- TTC21A (tetratricopeptide repeat domain 21A)
- MTCH1 (mitochondrial carrier 1)
- ACTB (actin beta)
- ATP1A3 (ATPase Na+/K+ transporting subunit alpha 3)
- DEPP1 (DEPP autophagy regulator 1)
- FUBP1 (far upstream element binding protein 1)
- SLC40A1 (solute carrier family 40 member 1)
- ABHD3 (abhydrolase domain containing 3, phospholipase)
- AGO2 (argonaute RISC catalytic component 2)
- HYAL2 (hyaluronidase 2)
- NDRG3 (NDRG family member 3)
- GCN1 (GCN1 activator of EIF2AK4)
- NKG7 (natural killer cell granule protein 7)
- ZC3HAV1 (zinc finger CCCH-type containing, antiviral 1)
- MICAL1 (microtubule associated monooxygenase, calponin and LIM domain containing 1)
- RAB11FIP4 (RAB11 family interacting protein 4)
- ZNF526 (zinc finger protein 526)
- DYRK1B (dual specificity tyrosine phosphorylation regulated kinase 1B)
- TTLL3 (tubulin tyrosine ligase like 3)
- CABCOCO1 (ciliary associated calcium binding coiled-coil 1)
- ZNF106 (zinc finger protein 106)
- ZBTB45 (zinc finger and BTB domain containing 45)
- ZMYND12 (zinc finger MYND-type containing 12)
- DLAT (dihydrolipoamide S-acetyltransferase)
- TBX20 (T-box transcription factor 20)
- OCLN (occludin)
- KSR1 (kinase suppressor of ras 1)
- ATP1A1 (ATPase Na+/K+ transporting subunit alpha 1)
- PIGL (phosphatidylinositol glycan anchor biosynthesis class L)
- MLLT6 (MLLT6, PHD finger containing)
- NKTR (natural killer cell triggering receptor)
- MTHFD1 (methylenetetrahydrofolate dehydrogenase, cyclohydrolase and formyltetrahydrofolate synthetase 1)
- PGBD5 (piggyBac transposable element derived 5)
- DGKZ (diacylglycerol kinase zeta)
- KIAA0319L (KIAA0319 like)
- WWP1 (WW domain containing E3 ubiquitin protein ligase 1)
- DISC1 (DISC1 scaffold protein)
- CDIN1 (CDAN1 interacting nuclease 1)
- MACROH2A1 (macroH2A.1 histone)
- SPRED2 (sprouty related EVH1 domain containing 2)
- WNT10A (Wnt family member 10A)
- CEP19 (centrosomal protein 19)
- CCDC127 (coiled-coil domain containing 127)
- LGALS3 (galectin 3)
- BRSK2 (BR serine/threonine kinase 2)
- RAVER2 (ribonucleoprotein, PTB binding 2)
- ITM2B (integral membrane protein 2B)
- ATP2B2 (ATPase plasma membrane Ca2+ transporting 2)
- CDC25B (cell division cycle 25B)
- TNK2 (tyrosine kinase non receptor 2)
- GPC4 (glypican 4)
- GAA (alpha glucosidase)
- HK1 (hexokinase 1)
- TRIM33 (tripartite motif containing 33)
- PSAP (prosaposin)
- UBE3B (ubiquitin protein ligase E3B)
- MYH9 (myosin heavy chain 9)
- GRSF1 (G-rich RNA sequence binding factor 1)
- GRWD1 (glutamate rich WD repeat containing 1)

Gene set: PMC3573729-nl3042917 Si 005.xlsx-OWY Overlap With ANOVA-ORKIN ESRRB ESRRB
Study: PMC3573729
